Organism: Drosophila melanogaster
Source: Gene Ontology annotations
Aspect: biological process
Evidence codes: IEA electronic annotation

Genes annotated directly: involved in, IEA (13):
snRNA:U4:25F, snRNA:U4:38AB, snRNA:U4:39B, snRNA:U5:14B, snRNA:U5:23D, snRNA:U5:34A, snRNA:U5:35D, snRNA:U5:38ABa, snRNA:U5:38ABb, snRNA:U5:63BC, snRNA:U6:96Aa, snRNA:U6:96Ab, snRNA:U6:96Ac

GO term: formation of quadruple SL/U4/U5/U6 snRNP
Formation of a quadruple snRNP complex composed of the spliced leader (SL) RNA along with the U4/U6-U5 tri-snRNP complex. Interactions that may facilitate this include a duplex between the SL and U6 RNAs and interactions between the U5 RNA and the exon sequence at the 5' splice site within the SL RNA.
Identifier: GO:0000353
Parent terms: is a protein-RNA complex assembly; part of mRNA trans splicing, SL addition
